carboxylic acid transmembrane transport (GO:1905039)
Caenorhabditis elegans, WormEnrichr library Coexpression Predicted GO Biological Process 2018

Set type: genes predicted for the term from their co-expression with genes already linked to it

Genes (139):
- tat-2 (Phospholipid-transporting ATPase)
- mlc-1 (Myosin regulatory light chain 1)
- tpa-1 (Protein kinase C-like 1)
- lgc-50 (Ligand-gated ion channel 50)
- clip-1 (CAP-Gly domain-containing linker protein 1 homolog)
- npr-28 (G-protein coupled receptors family 1 profile domain-containing protein)
- ras-1 (R-RAS related)
- zipt-2.1 (Zinc transporter ZIP3)
- cgt-1 (Ceramide glucosyltransferase 1)
- unc-9 (Innexin;Innexin unc-9)
- nac-3 (Sodium-dependent high-affinity dicarboxylate transporter 3)
- pgp-10 (P-GlycoProtein related)
- lfe-2 (Inositol-trisphosphate 3-kinase homolog)
- smp-2 (Sema domain-containing protein)
- aqp-7 (Aquaporin-9)
- mgl-2 (G-protein coupled receptors family 3 profile domain-containing protein)
- C31H5.6 (BAAT/Acyl-CoA thioester hydrolase C-terminal domain-containing protein;BAAT/acyl-CoA thioester hydrolase protein)
- kin-29 (Serine/threonine-protein kinase kin-29)
- ncx-4 (Sodium/calcium exchanger membrane region domain-containing protein)
- sesn-1 (Sestrin homolog)
- pept-1 (Peptide transporter family 1)
- egl-8 (1-phosphatidylinositol 4,5-bisphosphate phosphodiesterase;1-phosphatidylinositol 4,5-bisphosphate phosphodiesterase beta egl-8;Phosphoinositide phospholipase C)
- pgp-3 (Multidrug resistance protein pgp-3)
- pdfr-1 (Calcitonin receptor-like protein 1)
- unc-43 (Calcium/calmodulin-dependent protein kinase II association-domain domain-containing protein;Calcium/calmodulin-dependent protein kinase type II)
- nhx-2 (Na(+)/H(+) exchanger protein 2)
- egl-15 (Myoblast growth factor receptor egl-15;receptor protein-tyrosine kinase)
- Y70G10A.3 (Solute carrier organic anion transporter family member)
- pept-3 (Peptide transporter 3)
- ccch-1 (C3H1-type domain-containing protein)
- avr-15 (Ig-like domain-containing protein;Neurotransmitter-gated ion-channel transmembrane domain-containing protein)
- ppm-2 (putative protein phosphatase 2C T23F11.1)
- nkb-3 (Sodium/potassium-transporting ATPase subunit beta;putative sodium/potassium-transporting ATPase subunit beta-3)
- gcp-2.1 (Glutamate carboxypeptidase 2 homolog)
- mans-2 (Mannosyl-oligosaccharide 1,2-alpha-mannosidase mans-2)
- jph-1 (Junctophilin-1)
- snf-3 (Sodium- and chloride-dependent betaine transporter)
- sta-2 (Signal transducer and activator of transcription b)
- vha-5 (V-type proton ATPase 116 kDa subunit a 2)
- dpy-31 (Zinc metalloproteinase dpy-31)
- ceh-18 (Homeobox protein ceh-18;POU domain protein)
- pcp-3 (Peptidase S28)
- gpd-2 (Glyceraldehyde-3-phosphate dehydrogenase 2)
- pxl-1 (Paxillin homolog 1)
- acl-7 (Phospholipid/glycerol acyltransferase domain-containing protein)
- fshr-1 (G-protein coupled receptors family 1 profile domain-containing protein)
- sem-4 (Spalt-like protein sem-4)
- sma-10 (Leucine-rich repeats and immunoglobulin-like domains protein sma-10)
- strt-10 (START domain-containing protein 10)
- C18B2.5 (G domain-containing protein)
- Y32F6A.4 (Amino acid transporter transmembrane domain-containing protein)
- tdo-2 (Tryptophan 2,3-dioxygenase)
- Y32F6B.1 (Solute carrier organic anion transporter family member)
- slc-36.2 (Amino acid transporter transmembrane domain-containing protein)
- pde-4 (Phosphodiesterase;putative 3',5'-cyclic-AMP phosphodiesterase pde-4)
- kin-1 (cAMP-dependent protein kinase catalytic subunit)
- ncr-1 (NPC intracellular cholesterol transporter 1 homolog 1)
- unc-36 (Voltage-dependent calcium channel unc-36)
- swt-1 (Sugar transporter SWEET1)
- ctsa-3.1 (Serine carboxypeptidase ctsa-3.1)
- adt-2 (A disintegrin and metalloproteinase with thrombospondin motifs adt-2;Peptidase M12B domain-containing protein)
- gba-1 (Putative glucosylceramidase 1)
- gas-1 (putative NADH dehydrogenase)
- gpa-12 (Guanine nucleotide-binding protein alpha-12 subunit)
- Y47G6A.5 (Tyrosine-protein kinase)
- bas-1 (Aromatic-L-amino-acid decarboxylase)
- tax-6 (Serine/threonine-protein phosphatase 2B catalytic subunit)
- acy-3 (adenylate cyclase)
- mrp-1 (ABC-type glutathione-S-conjugate transporter)
- R07E3.1 (Papain family cysteine protease;Pept_C1 domain-containing protein)
- tom-1 (Lethal giant larvae homologue 2 domain-containing protein;V-SNARE coiled-coil homology domain-containing protein)
- prdh-1 (Proline dehydrogenase 1, mitochondrial)
- aat-5 (Amino Acid Transporter)
- saeg-1 (Suppressor of activated egl-4 protein 1)
- ace-2 (Carboxylic ester hydrolase)
- kcc-2 (K+/Cl-Cotransporter)
- unc-49 (Gamma-aminobutyric acid receptor subunit beta;Neur_chan_memb domain-containing protein;Neurotransmitter-gated ion-channel ligand-binding domain-containing protein;Neurotransmitter-gated ion-channel transmembrane domain-containing protein;uncharacterized protein)
- cpna-1 (Copine family protein 1)
- dlk-1 (Mitogen-activated protein kinase kinase kinase dlk-1)
- soc-2 (Leucine-rich repeat protein soc-2)
- vha-6 (V-type proton ATPase 116 kDa subunit a 3)
- vha-16 (V-type proton ATPase subunit)
- twk-8 (Potassium channel domain-containing protein)
- cpz-2 (cathepsin X)
- fut-8 (Alpha-(1,6)-fucosyltransferase)
- lin-18 (Inactive tyrosine-protein kinase RYK)
- flp-18 (SVPGVLRF-amide 3)
- kgb-1 (GLH-binding kinase 1)
- gtl-1 (TRPM SLOG domain-containing protein)
- fbl-1 (Fibulin-1)
- tni-4 (Troponin I 4)
- unc-13 (Phorbol ester/diacylglycerol-binding protein unc-13;Protein kinase C)
- B0303.11 (Solute carrier family 12 protein B0303.11)
- madf-9 (MADF domain-containing protein)
- C38H2.2 (Glycoprotein-N-acetylgalactosamine 3-beta-galactosyltransferase 1)
- nhx-8 (Sodium/hydrogen exchanger)
- hlh-11 (Helix-loop-helix protein 11)
- unc-82 (Protein kinase domain-containing protein)
- fbxl-1 (F-box/LRR-repeat protein fbxl-1)
- snf-11 (Transporter)
- nep-2 (Neprilysin-2)
- dhhc-2 (Palmitoyltransferase)
- asb-2 (ATP synthase F(0) complex subunit B2, mitochondrial)
- trak-1 (HAP1 N-terminal domain-containing protein)
- klf-1 (Kruppel-like factor 1)
- ipp-5 (inositol-polyphosphate 5-phosphatase;putative type I inositol 1,4,5-trisphosphate 5-phosphatase)
- twk-7 (TWiK family of potassium channels protein 7)
- mca-2 (Calcium-transporting ATPase)
- F56F10.1 (Putative serine protease F56F10.1)
- egl-44 (TEA domain-containing protein;Transcription enhancer factor-like protein egl-44)
- hif-1 (Hypoxia-inducible factor 1;PAS domain-containing protein)
- nhx-4 (Sodium/hydrogen exchanger)
- bar-1 (Beta-catenin/armadillo-related protein 1)
- glna-2 (Putative glutaminase 2;glutaminase)
- egl-10 (Regulator of G-protein signaling egl-10)
- pcp-1 (Putative serine protease pcp-1)
- camt-1 (Calmodulin-binding transcription activator homolog 1)
- slo-2 (RCK N-terminal domain-containing protein)
- vha-20 (Renin receptor-like C-terminal transmembrane spanning segment domain-containing protein)
- haf-4 (ABC-type antigen peptide transporter)
- abts-3 (Bicarbonate transporter-like transmembrane domain-containing protein)
- dhp-1 (Dihydropyrimidinase 1)
- plc-1 (1-phosphatidylinositol 4,5-bisphosphate phosphodiesterase epsilon-1;Phosphoinositide phospholipase C)
- pbo-4 (Na(+)/H(+) exchanger protein 7)
- ZC190.4 (SAM domain-containing protein)
- got-1.2 (Aspartate aminotransferase, cytoplasmic)
- kin-2 (cAMP-dependent protein kinase regulatory subunit)
- sulp-7 (SLC26A/SulP transporter domain-containing protein;STAS domain-containing protein)
- mef-2 (MEF2 transcription factor homolog)
- C26B9.5 (Serine protease K12H4.7)
- gpcp-1 (Putative glycerophosphocholine phosphodiesterase GPCPD1 homolog 1)
- faah-1 (Fatty acid amide hydrolase 1)
- catp-7 (Cation-transporting ATPase)
- haf-9 (ABC-type antigen peptide transporter)
- nlp-40 (Peptide P4)
- F21D12.3 (Amino acid transporter transmembrane domain-containing protein)
- zipt-13 (Zrt (ZRT), Irt- (IRT-) like Protein Transporter)
- inx-16 (Innexin-16)
- C14H10.3 (Pyridoxal-dependent decarboxylase domain-containing protein 1)
